# 205 min post first-cleavage Ce

Organism: Caenorhabditis elegans
Source: WormBase development annotations

The time period encompassing the 205th minute post first cleavage at 20 Centigrade with respect to Sulston's lineage tree.

Genes expressed at this stage: WBPaper00040986 (112):
- tlp-1 (Zinc finger protein tlp-1)
- F16B12.6 (DUF7747 domain-containing protein)
- gadr-1 (pseudo)
- lin-26 (Transcription factor lin-26)
- pes-1 (Forkhead box protein pes-1)
- lin-11 (Protein lin-11)
- tbx-38 (T-box protein 38)
- tbx-8 (T-box transcription factor tbx-8)
- pros-1 (Homeobox protein prospero homolog 1)
- moe-3 (CCCH-type zinc finger protein moe-3)
- ceh-21 (Homeobox protein ceh-21)
- ceh-41 (Homeobox domain-containing protein)
- skr-8 (Skp1-related protein)
- nhr-49 (NR LBD domain-containing protein;Nuclear hormone receptor family member nhr-49)
- mab-5 (Homeobox protein mab-5)
- sdz-28 (BTB domain-containing protein)
- attf-4 (AT hook-containing protein attf-4)
- ceh-6 (Homeobox protein ceh-6)
- dmd-4 (Doublesex- and mab-3-related transcription factor dmd-4)
- pha-4 (Defective pharyngeal development protein 4)
- hlh-16 (BHLH domain-containing protein)
- irx-1 (Putative iroquois-class homeodomain protein irx-1)
- nhr-2 (Nuclear hormone receptor family member nhr-2)
- nhr-25 (Nuclear hormone receptor family member nhr-25)
- lgmn-1 (legumain)
- tbx-35 (T-box transcription factor tbx-35)
- egl-5 (Homeobox protein egl-5)
- T22C8.3 (C2H2-type domain-containing protein)
- ceh-43 (Homeobox domain-containing protein;Homeobox protein ceh-43)
- tbx-9 (T-box transcription factor tbx-9)
- pal-1 (Homeobox protein pal-1)
- hmg-1.2 (High mobility group protein 1.2)
- dsl-1 (Delta-like protein dsl-1)
- mnm-2 (Zinc finger protein mnm-2)
- hsp-3 (Heat shock 70 kDa protein C)
- elt-2 (Transcription factor elt-2)
- egl-27 (Egg-laying defective protein 27;GATA-type domain-containing protein)
- lsy-27 (Zinc finger protein lsy-27)
- nob-1 (Homeobox protein nob-1)
- dpl-1 (Transcription factor dpl-1)
- vab-7 (Homeobox protein vab-7)
- pbrm-1 (Bromo domain-containing protein;HMG box domain-containing protein)
- cnd-1 (Neurogenic differentiation factor 1)
- myrf-2 (Myelin regulatory factor homolog 2, N-terminal)
- ceh-27 (Homeobox domain-containing protein)
- cwn-1 (Protein Wnt-1)
- pax-3 (Paired box protein 3 homolog)
- hmg-11 (HMG)
- nhr-69 (Nuclear hormone receptor family member nhr-69)
- nhr-57 (Nuclear hormone receptor family member nhr-57)
- cdc-5L (Cell division cycle 5-like protein)
- mep-1 (MOG interacting and ectopic P-granules protein 1)
- dpy-31 (Zinc metalloproteinase dpy-31)
- lin-39 (Homeobox protein lin-39)
- nhr-23 (Nuclear hormone receptor family member nhr-23)
- fkh-4 (Forkhead box protein fkh-4)
- hnd-1 (Hand transcription factor 1)
- sup-37 (C2H2-type domain-containing protein)
- ttx-3 (LIM/homeobox protein ttx-3)
- C50F7.5 (Basic proline-rich protein)
- lin-13 (Zinc finger protein lin-13)
- eor-1 (C2H2-type domain-containing protein;Zinc finger protein)
- ref-2 (Zinc finger transcription factor ref-2)
- nhr-67 (Nuclear hormone receptor family member nhr-67)
- sea-1 (T-box transcription factor 18)
- C25D7.10 (TPT domain-containing protein)
- lin-32 (Protein lin-32)
- saeg-2 (Suppressor of activated egl-4 protein 2)
- ref-1 (Regulator of fusion ref-1)
- glp-1 (glp-1/Notch intracellular domain)
- F21D5.9 (C2H2-type domain-containing protein)
- nfyb-1 (Nuclear transcription factor Y subunit nfyb-1)
- unc-130 (Forkhead box protein unc-130)
- B0310.2 (C2H2-type domain-containing protein;Putative zinc finger protein B0310.2)
- zip-8 (bZIP transcription factor 8)
- die-1 (C2H2-type domain-containing protein)
- elt-1 (GATA-type domain-containing protein;Transcription factor elt-1)
- aptf-4 (Transcription factor aptf-4)
- lir-2 (C2H2-type domain-containing protein)
- hlh-1 (Myoblast determination protein 1 homolog)
- ZK185.1 (C2H2-type domain-containing protein;Coiled-coil domain-containing protein 52)
- sma-9 (Transcription factor sma-9)
- madf-10 (MADF domain-containing protein)
- zip-9 (BZIP domain-containing protein)
- alr-1 (Homeobox ARX homolog alr-1)
- tps-2 (Alpha,alpha-trehalose-phosphate synthase;Trehalose-6-phosphate phosphatase C-terminal domain-containing protein)
- ceh-16 (Homeobox protein engrailed-like ceh-16)
- pgp-3 (Multidrug resistance protein pgp-3)
- R144.3 (C2H2-type domain-containing protein)
- sdz-38 (C2H2-type domain-containing protein)
- mml-1 (BHLH domain-containing protein;Protein WBSCR14 homolog)
- rad-54.L2 (Helicase ARIP4;Helicase ATP-binding domain-containing protein)
- hlh-26 (Helix-loop-helix protein 26)
- nhr-68 (NR LBD domain-containing protein;Nuclear hormone receptor family member nhr-68)
- isw-1 (Chromatin-remodeling complex ATPase chain isw-1)
- pgp-2 (ABC-type xenobiotic transporter)
- tbx-11 (Putative T-box protein 11)
- attf-2 (AT hook Transcription Factor family)
- eef-1A.1 (Elongation factor 1-alpha)
- elt-6 (Transcription factor elt-6)
- cep-1 (Transcription factor cep-1)
- hlh-3 (Helix-loop-helix protein 3)
- nhr-171 (Nuclear receptor domain-containing protein)
- mir-57 (ncRNA)
- lin-1 (ETS domain-containing protein)
- rbm-26 (C3H1-type domain-containing protein;RRM domain-containing protein)
- swsn-7 (ARID domain-containing protein;SWI/SNF chromatin remodeling complex subunit swsn-7)
- dhhc-10 (Palmitoyltransferase)
- his-72 (Histone H3.3 type 2)
- ceh-36 (Homeobox protein ceh-36)
- nhr-79 (Nuclear hormone receptor family member nhr-79;Nuclear receptor domain-containing protein)
- mel-28 (Protein mel-28)

Identifier: WBls:0000316
Parent terms: is a occurrent; is a C. elegans life stage occurring during gastrulation; part of gastrulating embryo Ce
